FLUMETHASONE
Homo sapiens, Probes & Drugs

Targets (11):
- HIF1A (hypoxia inducible factor 1 subunit alpha): biochemical pActivity 8.3
- AR (androgen receptor): biochemical pActivity 6.06
- RAB9A (RAB9A, member RAS oncogene family): biochemical pActivity 6.0
- ESRRA (estrogen related receptor alpha): modulator
- ESRRG (estrogen related receptor gamma): modulator
- ESRRB (estrogen related receptor beta): modulator
- RORC (RAR related orphan receptor C): biochemical pActivity 5.05
- MAPT (microtubule associated protein tau): biochemical pActivity 4.35
- PGR (progesterone receptor): biochemical pActivity 6.39
- ABCB11 (ATP binding cassette subfamily B member 11): biochemical pActivity 4.17
- NR3C1 (nuclear receptor subfamily 3 group C member 1): agonist
